# AGN-191103

Organism: Homo sapiens
Source: Probes & Drugs

Targets (6):
- ADRA1A (adrenoceptor alpha 1A): biochemical pActivity 5.85
- ADRA1B (adrenoceptor alpha 1B): biochemical pActivity 5.85
- ADRA1D (adrenoceptor alpha 1D): biochemical pActivity 5.85
- ADRA2A (adrenoceptor alpha 2A): biochemical pActivity 8.53; cellular pActivity 8.7
- ADRA2B (adrenoceptor alpha 2B): biochemical pActivity 7.58; cellular pActivity 7.77
- ADRA2C (adrenoceptor alpha 2C): biochemical pActivity 7.7; cellular pActivity 7.57
